# gastroschisis

Organism: Xenopus laevis
Source: Alliance of Genome Resources disease annotations
Evidence codes: IEA electronic annotation

A congenital defect with major fissure in the ABDOMINAL WALL lateral to, but not at, the UMBILICUS. This results in the extrusion of VISCERA. Unlike OMPHALOCELE, herniated structures in gastroschisis are not covered by a sac or PERITONEUM.

Associated genes (2):
- add1.S (adducin 1 S homeolog): implicated via orthology, IEA based on ADD1 (Hsa)
- add1.L (adducin 1 L homeolog): implicated via orthology, IEA based on ADD1 (Hsa)

Identifier: DOID:11044
Synonyms: congenital fissure of the abdominal cavity; gastroschises
Parent terms: is a physical disorder; is a Abdominal Hernia; is a Musculoskeletal Abnormalities
